GO0045843 negative regulation of striated muscle tissue development
Rattus norvegicus, miEAA, miRWalk GO mature

microRNAs (4):
rno-let-7d-5p, rno-miR-124-3p, rno-miR-134-5p, rno-miR-376b-5p
